Organism: Rattus norvegicus
Source: Gene Ontology annotations
Aspect: biological process
Evidence codes: IBA biological aspect of ancestor; IDA direct assay; IEA electronic annotation; IPI physical interaction; ISO sequence orthology; ISS sequence or structural similarity

Genes annotated directly (10):
- Itpr1 (inositol 1,4,5-trisphosphate receptor, type 1): involved in, IDA PMID:36376291; ISS; ISO
- Golga2 (golgin A2): involved in, IDA PMID:25787021
- Gnmt (glycine N-methyltransferase): involved in, IBA; IEA; ISO
- Trpv5 (transient receptor potential cation channel, subfamily V, member 5): involved in, ISS
- Pkm (pyruvate kinase M1/2): involved in, IDA PMID:10734049
- Aqp4 (aquaporin 4): involved in, IDA PMID:16325200; ISO
- Aldoa (aldolase, fructose-bisphosphate A): involved in, ISS
- Trpv6 (transient receptor potential cation channel, subfamily V, member 6): involved in, IPI with Trpv6 PMID:27296226
- Ryr1 (ryanodine receptor 1): involved in, ISS
- Trpv1 (transient receptor potential cation channel, subfamily V, member 1): involved in, IDA PMID:27281200

Genes annotated directly: involved in, ISS; IEA; ISO (7):
- Trpa1 (transient receptor potential cation channel, subfamily A, member 1)
- Tdo2 (tryptophan 2,3-dioxygenase)
- Kcnj2 (potassium inwardly-rectifying channel, subfamily J, member 2)
- Aldh1a2 (aldehyde dehydrogenase 1 family, member A2)
- Usp16 (ubiquitin specific peptidase 16)
- Kcnt1 (potassium sodium-activated channel subfamily T member 1)
- Hcn1 (hyperpolarization-activated cyclic nucleotide-gated potassium channel 1)

Genes annotated directly: involved in, ISO (15):
B2m Cby1 Cryz Cth Defa5 Gbp5 Hprt1 Hsd17b10 Kcnn4 Mat1a Mcoln1 Palb2 Shmt2 Thg1l Trpm3

Genes annotated directly: involved in, IEA; ISO (13):
- Samhd1 (SAM and HD domain containing deoxynucleoside triphosphate triphosphohydrolase 1)
- Cbr4 (carbonyl reductase 4)
- Appl2 (adaptor protein, phosphotyrosine interacting with PH domain and leucine zipper 2)
- Upb1 (beta-ureidopropionase 1)
- Acacb (acetyl-CoA carboxylase beta)
- Icam5 (intercellular adhesion molecule 5)
- Osbpl2 (oxysterol binding protein-like 2)
- Shmt1 (serine hydroxymethyltransferase 1)
- Apip (APAF1 interacting protein)
- Pkd2l1 (polycystin 2 like 1, transient receptor potential cation channel)
- Acot13 (acyl-CoA thioesterase 13)
- Sod2 (superoxide dismutase 2)
- Aqp10 (aquaporin 10)

Genes annotated directly: involved in, IEA (5):
Crtc1, Crtc2, Crtc3, Evl, Vasp

Genes annotated directly: involved in, ISS; ISO (17):
Aqp5, Aldh9a1, Me1, Tk1, Sycp1, Ssbp1, Aqp2, Gria3, Trpm4, Kcnj12, Trpm7, Itpr3, Aldh1a3, Gls, Acaca, Dnm1, Trpm2

GO term: protein homotetramerization
The formation of a protein homotetramer, a macromolecular structure consisting of four noncovalently associated identical subunits.
Identifier: GO:0051289
Synonyms: protein homotetramer assembly; protein homotetramer biosynthesis; protein homotetramer biosynthetic process; protein homotetramer formation
Parent terms: is a protein homooligomerization; is a protein tetramerization
